PD085827
Homo sapiens, Probes & Drugs

Targets (38):
- PSMB10 (proteasome 20S subunit beta 10): biochemical pActivity 8.24
- PSMA6 (proteasome 20S subunit alpha 6): biochemical pActivity 8.24
- PSMB8 (proteasome 20S subunit beta 8): biochemical pActivity 8.24
- PSMD14 (proteasome 26S subunit, non-ATPase 14): biochemical pActivity 8.24
- PSMA7 (proteasome 20S subunit alpha 7): biochemical pActivity 8.24
- PSMA4 (proteasome 20S subunit alpha 4): biochemical pActivity 8.24
- PSMB4 (proteasome 20S subunit beta 4): biochemical pActivity 8.24
- PSMC6 (proteasome 26S subunit, ATPase 6): biochemical pActivity 8.24
- PSMA2 (proteasome 20S subunit alpha 2): biochemical pActivity 8.24
- PSMD12 (proteasome 26S subunit, non-ATPase 12): biochemical pActivity 8.24
- PSMB7 (proteasome 20S subunit beta 7): biochemical pActivity 8.24
- PSMC3 (proteasome 26S subunit, ATPase 3): biochemical pActivity 8.24
- PSMC4 (proteasome 26S subunit, ATPase 4): biochemical pActivity 8.24
- PSMD4 (proteasome 26S subunit ubiquitin receptor, non-ATPase 4): biochemical pActivity 8.24
- PSMC5 (proteasome 26S subunit, ATPase 5): biochemical pActivity 8.24
- PSMB1 (proteasome 20S subunit beta 1): biochemical pActivity 8.24
- PSMB3 (proteasome 20S subunit beta 3): biochemical pActivity 8.24
- PSMD1 (proteasome 26S subunit, non-ATPase 1): biochemical pActivity 8.24
- PSMB2 (proteasome 20S subunit beta 2): biochemical pActivity 8.24
- PSMB5 (proteasome 20S subunit beta 5): biochemical pActivity 8.24
- PSMB11 (proteasome subunit beta 11): biochemical pActivity 8.24
- PSMA1 (proteasome 20S subunit alpha 1): biochemical pActivity 8.24
- PSMD13 (proteasome 26S subunit, non-ATPase 13): biochemical pActivity 8.24
- SEM1 (SEM1 26S proteasome subunit): biochemical pActivity 8.24
- PSMB6 (proteasome 20S subunit beta 6): biochemical pActivity 8.24
- PSMA3 (proteasome 20S subunit alpha 3): biochemical pActivity 8.24
- PSMA8 (proteasome 20S subunit alpha 8): biochemical pActivity 8.24
- PSMD8 (proteasome 26S subunit, non-ATPase 8): biochemical pActivity 8.24
- PSMD3 (proteasome 26S subunit, non-ATPase 3): biochemical pActivity 8.24
- PSMD11 (proteasome 26S subunit, non-ATPase 11): biochemical pActivity 8.24
- PSMD7 (proteasome 26S subunit, non-ATPase 7): biochemical pActivity 8.24
- PSMD6 (proteasome 26S subunit, non-ATPase 6): biochemical pActivity 8.24
- PSMC2 (proteasome 26S subunit, ATPase 2): biochemical pActivity 8.24
- PSMD2 (proteasome 26S subunit ubiquitin receptor, non-ATPase 2): biochemical pActivity 8.24
- ADRM1 (ADRM1 26S proteasome ubiquitin receptor): biochemical pActivity 8.24
- PSMA5 (proteasome 20S subunit alpha 5): biochemical pActivity 8.24
- PSMC1 (proteasome 26S subunit, ATPase 1): biochemical pActivity 8.24
- PSMB9 (proteasome 20S subunit beta 9): biochemical pActivity 8.24
